GO term: regulation of centriole replication
Species: Xenopus laevis
Database: Gene Ontology annotations
Description: Any process that modulates the frequency, rate or extent of the formation of a daughter centriole of an existing centriole.
Identifier: GO:0046599
Parent terms: is a regulation of centrosome duplication; is a regulation of organelle assembly
Regulates: regulates centriole replication
Child terms with annotated genes: negative regulation of centriole replication (1); positive regulation of centriole replication (1)
Aspect: biological process
Evidence codes: ISS sequence or structural similarity

Genes annotated directly (2):
- spice1.L (spindle and centriole associated protein 1 L homeolog): acts upstream of or within, ISS
- stil.L (STIL, centriolar assembly protein L homeolog): acts upstream of or within, ISS

Further genes annotated to more specific terms (2):
plk4.L, saxo6.L
